Transcription factor: ZIM2 (zinc finger imprinted 2)
Species: Homo sapiens
Database: ChEA3 tissue library, skin
Content: genes co-expressed with the factor in samples of this tissue

Co-expressed genes (300):
PEG3, EHF, MTUS1, AHNAK, ITGA6, SPTBN1, FRMD4B, LRBA, DIP2B, ARHGAP5, MIB1, NCKAP1, AHNAK2, CTNNB1, LAMC2, HSD3B2, ARPP19, OR2C3, SLK, MCC, ARHGEF12, ARFGEF2, TCF20, LAMA3, DENND6A,
PANK3, ATP5MC1P6, SPAG9, CMTM4, MCL1, MTND4P20, LGR4, AFF4, PATJ, STRN, OBSCN, DDX6, FRYL, KIF13B, TMEM247, IGSF3, GALNT3, SPATA31D1, RNF43, TC2N, SLC25A15P5, FAR1, URB1, SEMA3C, IL1RAP,
GNAL, DENND4C, TP63, KDM7A, ESYT2, BMP10, ATRN, DYNC1H1, MYO5C, TFCP2L1, RALGAPA1, MBNL3, ATP11B, NGFR, PTBP3, LPA, RAPGEF5, AMOTL1, LONRF3, PTPN3, CTNNA1, AFDN, IQGAP1, DOCK9, KIAA1671,
AHR, MARK1, PIK3C2A, RP11-250H24.2, GPD1L, ATP7B, GPD2, EIF2AK3, HUWE1, CERS6, SLC6A14, BACE2, ZBTB10, USP24, ECPAS, GLUL, UBQLN1, CRYBG1, CRYBG3, CPD, DMXL1, NET1, ITPR1, RLIM, CCT8L2,
ATL2, UNGP3, IL36R, ERAP1, SPATA31D4, FHIP1A, ZNF704, NR3C2, HECTD1, MICAL2, PIK3CB, JAG1, FAT2, CADPS2, SVOPL, SERPINA3, PCDH20, RP11-325K19.2, ARFGEF3, ITPR3, CSDE1, MTSS1, BRAF, RBL2, HIPK3,
TGIF2LX, FSHB, TGFA, RP11-17P16.2, OR51G1, CEACAM6, RPS6KA3, SYNM, CAB39, DSG2, RRAGD, TRIP12, SPOCK3, CNTN1, STX6, SNRK, ZNF460, OR5B3, MAOA, ZFYVE9, EXOC6B, SOCS7, RP11-718M20.5, KTN1, CLASP1,
BLTP1, VWA8, ANKRD6, BCHE, HTT, LNPEP, DST, SLITRK6, RLBP1, LRPPRC, NLRP3P1, RANBP2, RNF180, RC3H2, CLASP2, RP11-360O19.1, ATP1A1, ARHGEF5, CTNND1, PDS5A, CHRM1, CCND2, RELL1, RP11-544M22.13, SLC38A1,
FMNL2, TMED10, SPG11, PARD3, ANKS1A, PLEKHG3, RBMY1B, BACH1, FLNB, CDH1, SESN3, DUX4L35, KDM3A, CKM, RP6-191P20.3, FERMT1, CIB4, SLC6A15, OR4E2, PTGFRN, OPA1, DOCK4, GLRX5, KDM1B, APPL1,
SELENOI, SERPINA5, SPTAN1, VPS13D, CCNG2, CTB-23I7.3, OR1L4, RAB27B, UBE3C, H2AC20, RP11-666O2.4, MTURN, TBC1D14, ITGA2, MYBPC1, PAX9, ITGAV, TMTC2, NUFIP2, ERBB3, EIF4B, RNF169, RALGAPB, SUN1, H2BC1,
KLHL41, MAP7, DSP, WDFY3, TRIM48, RP11-276H19.4, SOX5P1, HERC1, SERPINB5, MAP3K9, SACK1B, ERMP1, ATP2A2, SOS2, PPP4R3B, ST6GAL1, ACTN2, FAM47B, BMAL2, SLMAP, MET, TNNT3, CCSER1, XAGE3, GAREM1,
AGR2, MYL1, PCLO, CAMSAP2, RALGAPA2, NBAS, KIAA0040, ZNF727, CASQ2, CPXCR1, AMY1C, ANXA3, TM7SF3, MAGEA8, CST9, ZNF185, ADAM30, FGD6, B3GALNT2P1, SYNE2, ELF1, HJV, TNFRSF10A, SPATA31F1, ARHGEF34P,
RARRES2P10, OR11J2P, BLTP2, AMPD1, MACF1, ADAM17, KCNQ1, PRR15L, RNF128, USP25, STON2, TP53TG3GP, ALDH3A2, CDCP1, ANK2, TOP2B, PDE4D, PLCG2, TAS2R6P, KRT19, EDARADD, ITPR2, FAM91A1, MGAM2, LUZP4
